channel activity
Sus scrofa, Gene Ontology annotations

Enables the energy-independent facilitated diffusion of a solute through a transmembrane aqueous pore or channel. Stereospecificity is not exhibited but this transport may be specific for a particular molecular species or class of molecules.

Identifier: GO:0015267
Synonyms: channel/pore class transporter activity; nonselective channel activity
Parent terms: is a passive transmembrane transporter activity
Child terms with annotated genes: monoatomic ion channel activity (410); ammonium channel activity (6); water channel activity (9); glycerol channel activity (2); methylammonium channel activity (1); urea channel activity (1); wide pore channel activity (33); gated channel activity (298); narrow pore channel activity (18); hydrogen peroxide channel activity (2); bicarbonate channel activity (3)
Aspect: molecular function
Further genes annotated only to more specific terms: 434
Evidence codes: IBA biological aspect of ancestor; IEA electronic annotation

Genes annotated directly (2):
- BAX (BCL2 associated X, apoptosis regulator): enables, IBA; IEA
- KDSR (3-ketodihydrosphingosine reductase): enables, IBA; IEA

Genes annotated directly: enables, IEA (25):
- P2RX7 (purinergic receptor P2X 7)
- PANX1 (pannexin 1)
- MIP (major intrinsic protein of lens fiber)
- AQP10 (aquaporin 10)
- AQP1 (aquaporin 1)
- BEST3 (bestrophin 3)
- CHRNB1 (cholinergic receptor nicotinic beta 1 subunit)
- TRPA1 (transient receptor potential cation channel subfamily A member 1)
- CLDN17 (claudin 17)
- AQP3 (aquaporin 3)
- CHRNG (cholinergic receptor nicotinic gamma subunit)
- AQP2 (aquaporin 2)
- AQP9 (aquaporin 9)
- PANX2 (pannexin 2)
- AQP4 (aquaporin 4)
- BEST2 (bestrophin 2)
- AQP6 (aquaporin 6)
- AQP12 (aquaporin 12)
- PANX3 (pannexin 3)
- AQP11 (aquaporin 11)
- AQP8 (aquaporin 8)
- BEST1 (bestrophin 1)
- AQP7 (aquaporin 7)
- AQP5 (aquaporin 5)
- BEST4 (bestrophin 4)

Genes annotated directly: enables, IBA (5):
- BCL2L1 (BCL2 like 1)
- BCL2L10 (BCL2 like 10)
- BCL2L2 (BCL2 like 2)
- BOK (BCL2 family apoptosis regulator BOK)
- MPV17 (mitochondrial inner membrane protein MPV17)
